# myopathy

Organism: Homo sapiens
Source: Harmonizome dataset HPO Gene-Disease Associations
Set type: phenotype
Association: gene-phenotype associations by mapping disease genes to disease phenotypes
Measurement: association by data aggregation

A muscular disease in which the muscle fibers do not function resulting in muscular weakness. (Experimental Factor Ontology, EFO_0004145)

Genes (163):
ABCC9, ABHD5, ACACA, ACADS, ACTA1, ACTC1, ACTN2, AGK, AGL, AKT1, ALDOA, ALPL, AMPD1, ANO5, ATP1A3, B3GALNT2, B4GALT1, BAG3, BAZ1B, BIN1, CACNA1S, CFL2, CHKB, CISD2, CLIP2,
COL12A1, COL6A1, COL6A2, COL6A3, CPT2, CRYAB, CSRP3, CTNS, DES, DMD, DOLK, DSG2, DYSF, ELN, EPG5, FHL1, FHL2, FKBP14, FKRP, FKTN, FLNC, GABRD, GATAD1, GCLC, GFER,
GK, GMPPB, GNE, GTF2I, GTF2IRD1, HACD1, HNRNPDL, HSPG2, ISCU, ITGA7, KBTBD13, KCNAB2, LAMA4, LAMP2, LARGE1, LDB3, LIMK1, LMNA, LMNB2, MT-CO1, MT-CO2, MT-CO3, MT-ND1, MT-ND4, MT-ND5,
MT-ND6, MT-TF, MT-TH, MT-TK, MT-TL1, MT-TP, MT-TQ, MT-TS1, MT-TS2, MT-TW, MTAP, MYBPC3, MYH2, MYH6, MYH7, MYL2, MYOT, MYPN, NEB, NEXN, NR4A2, OPA1, ORAI1, PABPN1, PANK2,
PDE11A, PDE8B, PGAM2, PGK1, PLEC, PLN, PNPLA2, POLG, POMGNT1, POMT1, POMT2, PRDM16, PRKAR1A, PSEN1, PSEN2, PTEN, PUS1, PYGM, RAF1, RBM20, RET, RFC2, RMND1, RYR1, SCN4A,
SCN5A, SDHA, SELENON, SGCA, SGCD, SIL1, SKI, SLC22A5, SLC25A4, STIM1, TAFAZZIN, TBCE, TBL2, TCAP, TIA1, TK2, TMPO, TNNC1, TNNI3, TNNT1, TNNT2, TNPO3, TPI1, TPM1, TPM2,
TPM3, TRIM32, TTN, TWNK, TXNRD2, UBA1, VCL, VCP, VPS13A, WFS1, XDH, YARS2, ZBTB20

Link: http://compbio.charite.de/hpoweb/showterm?id=HP:0003198
